Organism: Homo sapiens
Source: KEA3, STRING library
Content: functional partners from STRING

Associated proteins (2692):
A1BG A1BG-AS1 A1CF ABCA1 ABCA4 ABCB1 ABCB5 ABCC1 ABCC4 ABCC8 ABCG2 ABCG5 ABCG8 ABI1 ABI2 ABI3 ABL1 ABRAXAS1 ACACA ACAD10 ACAN ACE ACKR3 ACKR5 ACLY
ACP5 ACSBG1 ACSL3 ACSL4 ACTA1 ACTA2 ACTB ACTC1 ACTG1 ACTG2 ACTN1 ACTN4 ACVR1B ACVR2A ACVR2B ADAM10 ADAM17 ADAMTS17 ADAMTS5 ADCY1 ADCY10 ADCY2 ADCY3 ADCY5 ADCY6
ADCY7 ADCY8 ADCYAP1R1 ADIPOQ ADIPOR1 ADIPOR2 ADRB3 AFP AGFG1 AGO1 AGO2 AGRN AGT AGTR1 AGTR2 AIF1 AKAP10 AKIRIN1 AKR1B1 AKT1 AKT1S1 AKT2 AKT3 ALB ALCAM
ALDH18A1 ALDH1A1 ALDH1A2 ALG1 ALG11 ALG1L1P ALG1L2 ALG2 ALK ALPL ALS2 AMER1 AMFR AMH AMY2A AMY2B ANGPT1 ANGPT2 ANGPT4 ANK1 ANK3 ANKHD1 ANKRD1 ANKRD17 ANKRD46
ANKRD50 ANO1 ANPEP ANXA1 ANXA2 ANXA5 AP2A1 APAF1 APC APC2 APEX1 API5 APOA1 APOB APOE APP APPL1 AR ARAF ARCN1 AREG ARF1 ARF3 ARF4 ARF5
ARF6 ARHGAP35 ARHGAP45 ARHGAP5 ARHGEF12 ARID1A ARID1B ARID2 ARID3B ARL1 ARL10 ARL11 ARL13B ARL14 ARL15 ARL16 ARL17A ARL17B ARL3 ARL4A ARL4C ARL4D ARL5A ARL5B ARL5C
ARL6 ARL8A ARL8B ARL9 ARMS2 ARNT ARPC1A ARR3 ARRB1 ARRB2 ARRDC1 ARTN ASH2L ASPM ASPN ATAD2B ATF3 ATF4 ATF6 ATG12 ATG5 ATG7 ATIC ATM ATN1
ATP10B ATP2A2 ATP2B3 ATP2C1 ATP2C2 ATP5F1B ATP7A ATP7B ATR ATRX ATXN1 ATXN2 ATXN2L ATXN3 ATXN7 AURKA AURKB AXIN1 AXIN2 AXL AZI2 AZIN1 B2M B3GNT4 BACE1
BACH1 BACH2 BAD BAG1 BAG3 BAG4 BAK1 BAP1 BARD1 BAX BAZ1A BAZ1B BAZ2A BAZ2B BBC3 BBS1 BBS2 BCAR1 BCAR3 BCKDK BCL10 BCL2 BCL2A1 BCL2L1 BCL2L11
BCL2L2 BCL3 BCL6 BCOR BDNF BECN1 BGLAP BGN BHLHA15 BHLHE41 BIRC2 BIRC3 BIRC5 BIRC6 BIRC7 BIRC8 BLNK BMI1 BMP1 BMP10 BMP15 BMP2 BMP3 BMP4 BMP5
BMP6 BMP7 BMP8A BMP8B BNIP3 BOLA2 BOLA2B BPTF BRAF BRAP BRCA1 BRCA2 BRCC3 BRD2 BRD3 BRD4 BSG BTC BTG2 BTK BTRC BUB1 BUB1B-PAK6 C2 CA12
CA9 CACNA1A CACNA1C CACNA1D CACUL1 CADM1 CALCA CALCR CALM1 CALM2 CALM3 CALR CALU CAMK1 CAMK1D CAMK2A CAMK2B CAMK2D CAMK2G CAMP CANX CAP1 CAP2 CAPN1 CAPN2
CAPN9 CARD10 CARD11 CARD14 CARHSP1 CARTPT CASK CASKIN2 CASP1 CASP2 CASP3 CASP6 CASP7 CASP8 CASP9 CASR CAT CAV1 CAV2 CAV3 CBL CBLB CBLC CBX2 CCDC88A
CCL11 CCL2 CCL24 CCL26 CCL5 CCN1 CCN2 CCN3 CCN6 CCNA1 CCNA2 CCNB1 CCNB2 CCNB3 CCND1 CCND2 CCND3 CCNE1 CCNE2 CCNG1 CCNG2 CCNL1 CCNL2 CCNO CCR3
CCR4 CD151 CD19 CD22 CD24 CD274 CD28 CD34 CD38 CD4 CD40 CD40LG CD44 CD47 CD63 CD68 CD74 CD79B CD8A CD9 CDC25A CDC25B CDC25C CDC27 CDC34
CDC42 CDC6 CDC7 CDH1 CDH11 CDH12 CDH13 CDH17 CDH2 CDH3 CDH5 CDK1 CDK2 CDK4 CDK5 CDK6 CDK8 CDKN1A CDKN1B CDKN1C CDKN2A CDKN2B CDKN2C CDKN2D CDKN3
CDX2 CEACAM5 CEACAM6 CEBPA CEBPB CEBPD CEL CENPE CEP70 CERS1 CERS2 CERS3 CERS4 CERS5 CERS6 CETP CFB CFH CFHR1 CFHR3 CFI CFL1 CFL2 CFLAR CHD7
CHEK1 CHEK2 CHFR CHGA CHGB CHKA CHKB CHL1 CHRFAM7A CHRNA7 CHST14 CIB1 CIC CILP CISD2 CISH CITED2 CLEC11A CLIC1 CLIC4 CLINT1 CLIP1 CLIP4 CLK1 CLK2
CLK3 CLTA CLU CNGB1 CNGB3 CNTF COBL COG3 COL18A1 COL1A1 COL1A2 COL2A1 COL3A1 COL4A1 COL4A5 COPG2 COQ7 CORIN CORT COX5B COX8A CPEB3 CPLANE2 CRB1 CRB2
CREB1 CREBBP CRHR1 CRK CRKL CRLF1 CRP CRX CRYAB CS CSDC2 CSF1 CSF1R CSF2 CSF3 CSH1 CSH2 CSK CSN2 CSNK1D CSNK2A1 CSNK2A2 CSNK2B CST3 CTBP1
CTCF CTDSPL CTLA4 CTNNA1 CTNNB1 CTNND1 CTRL CTSB CTSD CTSL CTTN CUL1 CUL2 CUL3 CUL5 CUL7 CUX1 CX3CR1 CXCL1 CXCL12 CXCL8 CXCR1 CXCR4 CYC1 CYCS
CYFIP1 CYFIP2 CYLD CYP11A1 CYP17A1 CYP19A1 CYP1A1 CYP1B1 CYP2B6 CYP2D6 CYP3A4 CYP7B1 CYTH1 CYTH2 CYTH3 CYTH4 CYTIP CYYR1 DAB2 DAXX DAZAP1 DCN DCT DDB2 DDIT3
DDIT4 DDR1 DDR2 DDX4 DDX41 DECR1 DELE1 DENR DEPTOR DERL1 DERL2 DERL3 DFFA DGCR8 DHCR24 DHH DHX9 DIABLO DICER1 DIRAS1 DIRAS2 DIRAS3 DIS3 DKK1 DLG1
DLG2 DLG3 DLG4 DLG5 DLK1 DLL1 DLL4 DMC1 DMRT1 DMRT3 DNAI7 DNAJA1 DNAJB1 DNAJB6 DNAJC10 DNAJC27 DNAJC6 DNASE2 DNMBP DNMT1 DNMT3A DNMT3B DNTT DOCK1 DOCK5
DOK1 DOK2 DOK3 DOK4 DOK5 DOK6 DOK7 DPP4 DRC4 DRC5 DRD2 DROSHA DSP DSTN DUSP1 DUSP10 DUSP12 DUSP14 DUSP15 DUSP16 DUSP18 DUSP19 DUSP2 DUSP21 DUSP26
DUSP28 DUSP29 DUSP4 DUSP5 DUSP6 DUSP8 DVL1 DVL2 DVL3 DYRK1A DYRK1B DYRK2 E2F1 E2F2 E2F3 E2F4 E2F5 E2F6 E2F7 E2F8 E4F1 ECD EDA EDN1 EDNRB
EEA1 EEF2 EFEMP1 EFNA1 EFNA2 EFNA3 EFNA4 EFNA5 EFNB1 EFNB2 EFNB3 EGF EGFL7 EGFLAM EGFR EGR1 EGR2 EHD1 EI24 EIF2AK3 EIF4A1 EIF4A2 EIF4B EIF4E EIF4E2
EIF4EBP1 EIF4EBP2 EIF4G1 EIF4G2 EIF4G3 EIF5B ELAPOR1 ELAVL1 ELN EML4 EMX2 ENAH ENG ENO1 ENO2 EP300 EPAS1 EPB41L3 EPCAM EPGN EPHA1 EPHA2 EPHA3 EPHB1 EPN1
EPN2 EPN3 EPO EPOR EPRS1 EPS15 EPS15L1 EPYC ERAS ERBB2 ERBB3 ERBB4 ERBIN ERCC1 ERCC5 ERCC6 EREG ERLEC1 ERRFI1 ESCO2 ESPN ESR1 ESR2 ESRRA ESRRB
ESRRG ETNK1 ETNK2 ETS1 ETV1 ETV4 ETV6 EWSR1 EYA2 EYA3 EYS EZH2 EZR F11R F13A1 F3 FABP4 FADD FAM168A FAM174C FANCA FANCC FANCD2 FANCE FANCF
FANCG FAS FASLG FASN FAU FBLN5 FBN1 FBN2 FBN3 FBXO32 FBXO40 FBXW7 FBXW8 FCGR1A FCGR1BP FCGRT FDPS FEM1A FEM1B FEM1C FGF1 FGF10 FGF11 FGF12 FGF13
FGF16 FGF17 FGF18 FGF19 FGF2 FGF20 FGF21 FGF22 FGF23 FGF3 FGF4 FGF5 FGF6 FGF7 FGF8 FGF9 FGFR1 FGFR2 FGFR3 FGFR4 FGFRL1 FHIT FHL2 FKBP10 FKBP11
FKBP14 FKBP15 FKBP1A FKBP1B FKBP1C FKBP2 FKBP3 FKBP4 FKBP5 FKBP6 FKBP7 FKBP8 FKBP9 FLII FLNA FLOT1 FLOT2 FLT1 FLT3 FLT3LG FLT4 FMN1 FMNL1 FMOD FN1
FOLH1 FOS FOSL1 FOXA1 FOXA2 FOXA3 FOXC1 FOXC2 FOXD3 FOXG1 FOXJ1 FOXL2 FOXM1 FOXN1 FOXN3 FOXO1 FOXO3 FOXO4 FOXO6 FOXP1 FOXP2 FOXP3 FPR2 FRAT1 FRAT2
FRMPD2 FRS2 FRS3 FRZB FSCN1 FSHB FSHR FST FSTL4 FTH1 FTO FURIN FUS FYN FYRD1 FZD1 FZD10 FZD2 FZD3 FZD4 FZD6 FZD7 FZD8 FZD9 G6PC1
G6PD GAB1 GAB2 GABARAP GABARAPL1 GABARAPL2 GABBR1 GABBR2 GADD45A GAK GALK1 GALNT2 GAPDH GAPDHS GAS1 GAS2 GAS6 GATA1 GATA2 GATA3 GATA4 GATA5 GATA6 GATD3 GCG
GCGR GCK GDF1 GDF10 GDF11 GDF15 GDF2 GDF3 GDF5 GDF6 GDF7 GDF9 GDNF GEM GET3 GFAP GFRAL GGT1 GGT2P GGTLC3 GH1 GH2 GHR GHRH GHRHR
GHSR GIGYF1 GIP GIPC1 GIPC2 GIPR GJA1 GJA5 GKN2 GLI1 GLI2 GLI3 GLO1 GLP1R GLP2R GLUD1 GNA11 GNA12 GNA13 GNAI1 GNAI2 GNAI3 GNAO1 GNAQ GNAS
GNAZ GNMT GNRH1 GNRHR GOLPH3 GOPC GPC1 GPC3 GPC4 GPC5 GPER1 GPN2 GPR156 GPR83 GPSM2 GPT GPX4 GRAP GRAP2 GRAPL GRB10 GRB14 GRB2 GRB7 GREB1
GRIA1 GRIA2 GRID2IP GRIN2A GRIN2B GRIP1 GRIP2 GRK2 GRK5 GRK6 GRK7 GRM1 GRP GSK3A GSK3B GSN GSTM1 GSTP1 GTF2B GTPBP4 GUSB GYS1 GYS2 GZMB GZMM
H2AX H2AZ1 H2AZ2 H2BC1 H3-3A H3-3B H3-5 H3-7 H3C1 H3C10 H3C11 H3C12 H3C2 H3C3 H3C4 H3C6 H3C7 H3C8 H4C1 H4C11 H4C12 H4C13 H4C14 H4C15 H4C16
H4C2 H4C3 H4C4 H4C5 H4C6 H4C8 H4C9 HACD3 HACE1 HBB HBEGF HCCS HCLS1 HDAC1 HDAC2 HDAC3 HDAC4 HDAC5 HDAC6 HDAC8 HDAC9 HDGF HEATR3 HEATR6 HELZ2
HES1 HEY1 HFE HGF HGS HHAT HIF1A HIF3A HIPK2 HIPK3 HK1 HK2 HLA-A HLA-B HLA-C HLA-G HLF HMCN1 HMCN2 HMGA2 HMGCR HMOX1 HNF4A HNF4G HNRNPC
HOMER1 HOXA1 HOXA5 HOXA9 HOXC9 HPGD HPGDS HPRT1 HRAS HSD11B1 HSD11B2 HSD17B2 HSD17B6 HSD3B1 HSD3B2 HSF1 HSF2 HSF4 HSFX1 HSFX2 HSP90AA1 HSP90AB1 HSP90B1 HSPA1A HSPA1B
HSPA1L HSPA2 HSPA4 HSPA5 HSPA8 HSPA9 HSPB1 HSPB2 HSPB3 HSPBP1 HSPG2 HTR2C HTT HUNK IARS1 ICAM1 ID2 IDE IDH1 IDH2 IFI35 IFNG IFT88 IGDCC3 IGF1
IGF2 IGF2BP1 IGF2BP2 IGF2BP3 IGF2R IGFALS IGFBP1 IGFBP2 IGFBP3 IGFBP4 IGFBP5 IGFBP6 IGFBP7 IGFBPL1 IGHV3-11 IGHV3-15 IGHV3-43D IGHV4-38-2 IGLL5 IGSF9B IHH IKBKG IKZF1 IL10 IL11
IL13 IL15 IL16 IL17A IL17F IL18 IL1B IL1R1 IL2 IL3 IL4 IL5 IL6 IL6R IL6ST IL9 ILK ILKAP ING1 INHA INHBA INHBB INHBC INHBE INPP4B
INPP5B INPP5D INPP5E INPP5J INPP5K INPPL1 INS INS-IGF2 INSIG1 INSIG2 INSM1 INSR INSRR IP6K1 IP6K2 IP6K3 IPCEF1 IPMK IQGAP1 IQGAP2 IRF1 IRS1 IRS2 IRS4 ISL1
ITCH ITGA2 ITGA2B ITGA3 ITGA5 ITGA6 ITGAM ITGAV ITGB1 ITGB3 ITGB4 ITGB8 ITPKB ITPKC ITPR1 ITPR2 ITPR3 ITSN1 ITSN2 IVNS1ABP JAG1 JAG2 JAK1 JAK2 JAK3
JARID2 JUN JUP KANK1 KAT2A KAT2B KAT5 KCNIP3 KCNJ11 KCNJ2 KDELR2 KDM1A KDM3A KDM3B KDM5A KDM5B KDM5C KDM6A KDM6B KDR KEAP1 KIAA1614 KIDINS220 KIF11 KIF12
KIF13B KIF15 KIF16B KIF21A KIF21B KIF26A KIF26B KIF2C KIF3A KIF3B KIF3C KIF5A KIF5B KIF5C KIF6 KIF9 KIRREL1 KIRREL3 KISS1 KIT KITLG KL KLF10 KLF15 KLF2
KLF4 KLF5 KLF6 KLK2 KLK3 KMT2A KMT2B KMT2C KMT2D KMT5A KPNB1 KRAS KRIT1 KRT14 KRT18 KRT19 KRT27 KRT5 KRT8 L1CAM LCP2 LDB1 LDB2 LDHA LDLR
LEF1 LEFTY1 LEFTY2 LEP LEPR LFNG LGALS3 LGR5 LHCGR LHX1 LHX2 LHX5 LHX9 LIF LIFR LIG3 LIG4 LIM2 LIMS1 LIMS2 LIMS3 LIMS4 LIN28A LIN28B LINGO1
LIPE LIX1 LMNA LNPEP LNX1 LNX2 LOC102724560 LONRF2 LOX LPAR1 LPAR3 LPIN1 LPL LRGUK LRIG1 LRIG2 LRIG3 LRIT1 LRIT3 LRP1 LRP1B LRP2 LRP5 LRP6 LRRK2
LTK LUM LYZL2 M6PR MAEA MAF MAF1 MAFA MAGI2 MAGI3 MALRD1 MALT1 MAMDC4 MAP1LC3A MAP1LC3B MAP2K1 MAP2K2 MAP2K4 MAP2K5 MAP2K7 MAP3K1 MAP3K14 MAP3K15 MAP3K3 MAP3K5
MAP3K6 MAP3K8 MAPK1 MAPK10 MAPK11 MAPK12 MAPK13 MAPK14 MAPK15 MAPK3 MAPK4 MAPK6 MAPK7 MAPK8 MAPK9 MAPKAP1 MAPT MATN2 MATN3 MATN4 MBP MC1R MC2R MC4R MCAM
MCL1 MCM7 MDC1 MDK MDM2 MDM4 MECOM MED12 MED13 MED15 MED21 MEF2A MEF2C MEF2D MEGF11 MELK MEMO1 MEN1 MESD MEST MET MFNG MGAM MGAT5 MGMT
MIB1 MIB2 MICAL2 MICAL3 MITF MKI67 MKNK1 MKNK2 MLH1 MLST8 MLXIP MLXIPL MMP1 MMP11 MMP13 MMP14 MMP15 MMP2 MMP3 MMP7 MMP8 MMP9 MMUT MPDZ MPLKIP
MPP1 MPP2 MPP3 MPP4 MPP7 MRAP MRAS MRPL16 MRPL36 MRPL39 MRS2 MSH2 MSH6 MSLN MSN MST1 MST1R MSTN MT-ND2 MT1E MTDH MTOR MTPN MTRNR2L5 MUC1
MUC4 MX1 MYB MYBL2 MYC MYCL MYCN MYD88 MYF5 MYF6 MYH10 MYH11 MYH6 MYH8 MYH9 MYL10 MYL2 MYL5 MYL9 MYLK MYO6 MYO9A MYO9B MYOD1 MYOG
MYSM1 MZF1 NAIP NAMPT NANOG NAP1L2 NAP1L4 NBN NBR1 NCAM1 NCAPG NCDN NCK1 NCK2 NCKAP1 NCOA1 NCOA2 NCOA3 NCOA4 NCOR1 NCOR2 NCS1 NDRG1 NDRG3 NDUFS2
NDUFV1 NEB NEDD4 NEDD4L NEDD8 NEDD9 NELFA NELFB NEO1 NES NEU1 NEUROD1 NEUROG1 NEUROG3 NF1 NF2 NFAT5 NFATC1 NFATC2 NFE2 NFE2L1 NFE2L2 NFE2L3 NFIA NFIB
NFIC NFKB1 NFKB2 NFKBIA NFKBIB NFKBIE NFYB NGDN NGF NGFR NHERF1 NHERF2 NHERF4 NIM1K NKX2-1 NKX2-2 NKX3-1 NKX6-1 NKX6-2 NME1-NME2 NME2 NME8 NODAL NOL3 NOMO1
NOS3 NOTCH1 NOTCH2 NOTCH2NLA NOTCH3 NOTCH4 NOX4 NPM1 NPPA NPS NPSR1 NPY NPY1R NPY4R NQO1 NR0B1 NR0B2 NR1H2 NR1H3 NR1H4 NR1I2 NR2C1 NR2C2 NR2F1 NR2F2
NR2F6 NR3C1 NR3C2 NR4A1 NR5A1 NRARP NRAS NRG1 NRP1 NRP2 NSD1 NSD2 NSD3 NSF NT5E NTF3 NTF4 NTN1 NTRK1 NTRK2 NTRK3 NTS NUMB NUMBL OCA2
OCLN OCM OCM2 OCRL ODC1 OGA OGN OGT OPN1SW OR4K15 OR5K3 OS9 P4HB PAF1 PAFAH1B1 PAG1 PAIP1 PAK1 PAK2 PAK3 PAK4 PAK5 PALS1 PALS2 PAPLN
PAPPA PAPPA2 PARD3 PARD3B PARD6A PARD6B PARD6G PARK7 PARP1 PASK PATJ PAX2 PAX3 PAX6 PAX7 PBRM1 PBX1 PCF11 PCK1 PCK2 PCSK1 PCSK2 PCSK5 PCSK6 PCSK7
PCSK9 PDCD4 PDGFA PDGFB PDGFC PDGFD PDGFRA PDGFRB PDK1 PDK2 PDK3 PDK4 PDLIM2 PDLIM4 PDLIM5 PDLIM7 PDP1 PDP2 PDPK1 PDPN PDYN PDZD11 PDZD2 PDZD7 PDZK1
PEBP1 PECAM1 PEG3 PELI2 PELP1 PEPD PERP PGF PGK1 PGPEP1L PGR PHB2 PHKA2 PHLPP1 PHLPP2 PI3 PI4KB PIAS1 PIAS3 PIAS4 PIDD1 PIGA PIGF PIK3C2A PIK3C2B
PIK3C2G PIK3C3 PIK3CA PIK3CB PIK3CD PIK3CG PIK3R1 PIK3R2 PIK3R3 PIK3R4 PIK3R5 PIM1 PIM2 PIM3 PIN1 PINK1 PIR PKLR PKM PKMYT1 PKN2 PKNOX1 PKP2 PLA2G4A PLAG1
PLAGL1 PLAU PLAUR PLCB1 PLCB2 PLCB3 PLCB4 PLCD1 PLCD3 PLCD4 PLCE1 PLCG1 PLCG2 PLCH1 PLCH2 PLCL1 PLCL2 PLCZ1 PLD1 PLEC PLEK PLEKHA1 PLEKHG4B PLG PLK1
PLVAP PMAIP1 PNISR PNKP PNPLA2 POLB POLI POLR2A POLRMT POMC PON1 POR POSTN POTEE POTEF POTEI POTEJ POU1F1 POU5F1 PP2D1 PPARA PPARD PPARG PPARGC1A PPARGC1B
PPEF1 PPEF2 PPIA PPM1A PPM1B PPM1D PPM1E PPM1F PPM1G PPM1K PPM1L PPM1N PPP1CA PPP1CB PPP1CC PPP1R12A PPP1R12B PPP1R12C PPP1R3A PPP2CA PPP2CB PPP2R2A PPP2R2B PPP2R2C PPP2R2D
PPP2R3A PPP2R3B PPP2R3C PPP2R5A PPP2R5B PPP2R5C PPP2R5D PPP2R5E PPP3CA PPP3CB PPP3CC PPP3R2 PPP4C PPP4R1 PPP4R3A PPP4R3B PPP5C PPP5D1P PPP6C PPRC1 PPTC7 PQBP1 PRDM10 PRDM16 PRDX1
PRDX2 PREX1 PRKAA1 PRKAA2 PRKAB1 PRKACA PRKACB PRKACG PRKAG2 PRKAR1A PRKAR2A PRKAR2B PRKCA PRKCB PRKCD PRKCE PRKCI PRKCQ PRKCZ PRKD1 PRKDC PRKG1 PRKG2 PRKN PRL
PRLR PROM1 PROP1 PRUNE1 PSEN1 PSMB5 PSMB9 PSMC6 PSME3 PTCH1 PTCH2 PTEN PTF1A PTGS2 PTH PTH1R PTHLH PTK2 PTK2B PTK7 PTN PTP4A3 PTPA PTPN1 PTPN11
PTPN12 PTPN13 PTPN14 PTPN18 PTPN2 PTPN20 PTPN21 PTPN22 PTPN23 PTPN3 PTPN4 PTPN5 PTPN6 PTPN7 PTPN9 PTPRA PTPRB PTPRC PTPRD PTPRE PTPRF PTPRG PTPRH PTPRJ PTPRK
PTPRM PTPRN PTPRN2 PTPRO PTPRQ PTPRR PTPRS PTPRT PTPRU PTPRZ1 PTS PXN PYGL RAB11A RAB11B RAB12 RAB14 RAB25 RAB2A RAB2B RAB39A RAB39B RAB42 RAB4A RAB4B
RAB5A RAB7A RAB7B RABGEF1 RABL2A RABL2B RAC1 RAC2 RAC3 RACK1 RAD51 RAD51B RAD51C RAD51D RAD52 RAD54L RAF1 RALA RALB RALGDS RALGPS1 RALGPS2 RANBP2 RAP1A RAP1B
RAP2A RAP2B RAP2C RAPGEF1 RAPGEF4 RARA RASA1 RASA2 RASA4B RASD1 RASD2 RASGEF1B RASGRF1 RASGRF2 RASGRP1 RASGRP2 RASGRP3 RASGRP4 RASL10A RASL10B RASL11A RASL11B RASL12 RASSF1 RAX2
RB1 RBBP4 RBBP7 RBBP8 RBFOX3 RBL1 RBL2 RBM15 RBM17 RBPJ RBSN RCC1 RDX RECK REL RELA REM1 REM2 REN REPS1 RERE RERG RERGL RESP18 RET
RETN RFC2 RFC4 RFNG RGCC RGS1 RGS10 RGS11 RGS12 RGS13 RGS14 RGS16 RGS17 RGS18 RGS19 RGS2 RGS20 RGS21 RGS3 RGS4 RGS5 RGS6 RGS7 RGS7BP RGS8
RGS9 RHBDL3 RHD RHEB RHEBL1 RHO RHOA RHOB RHOBTB1 RHOBTB2 RHOBTB3 RHOC RHOD RHOF RHOG RHOH RHOJ RHOQ RHOT1 RHOT2 RHOU RHOV RICTOR RIT1 RIT2
RMDN3 RNASE3 RNASEL RND1 RND2 RND3 RNF139 RNF41 RNF8 RNH1 ROBO1 ROCK1 ROCK2 RORA ROS1 RPA2 RPL10 RPL10L RPL19 RPL30 RPL32 RPL4 RPL8 RPLP0 RPS13
RPS27A RPS6 RPS6KA1 RPS6KA2 RPS6KA3 RPS6KA5 RPS6KB1 RPS6KB2 RPSA RPTOR RRAD RRAGA RRAS RRAS2 RREB1 RRM1 RSPO1 RSPO3 RSU1 RTN4R RUNX2 RUVBL1 RXFP1 RXFP2 RXRA
RXRG RYK S100B SACK1G SAG SAMD5 SAMSN1 SASH1 SASH3 SCD SCD5 SCG2 SCGB1D4 SCN4A SCTR SDC1 SDC2 SDC4 SDCBP SDHA SDHAF2 SDHB SDHC SDK1 SDK2
SEC23A SEC23B SELE SEMA3B SEMA3C SEMA3F SEMA4A SEMA4B SEMA4F SEMA6A SERPINA3 SERPINB8 SERPINE1 SESN1 SESN2 SESN3 SETD2 SETDB1 SETX SFMBT1 SFN SFRP1 SFRP2 SFRP4 SFTPC
SGCE SGK1 SGK2 SGK3 SH2B1 SH2B2 SH2B3 SH2D1A SH2D1B SH3GL1 SH3GL2 SH3GL3 SH3GLB1 SH3GLB2 SH3KBP1 SH3RF2 SHANK1 SHANK2 SHBG SHC1 SHC2 SHC3 SHC4 SHH SHOX
SIL1 SIRPA SIRT1 SIRT2 SIRT3 SIRT4 SIRT5 SIRT6 SIRT7 SIX1 SKP1 SKP2 SLAMF1 SLAMF7 SLC11A1 SLC11A2 SLC16A9 SLC22A11 SLC22A16 SLC23A3 SLC25A16 SLC27A1 SLC27A4 SLC27A6 SLC2A1
SLC2A14 SLC2A2 SLC2A3 SLC2A4 SLC2A5 SLC2A7 SLC2A9 SLC39A7 SLC3A2 SLC45A1 SLC45A2 SLC45A3 SLC45A4 SLC5A1 SLC67A1 SLC7A1 SLC9A5 SLIT1 SLIT2 SLIT3 SMAD1 SMAD2 SMAD3 SMAD4 SMAD5
SMAD6 SMAD7 SMAD9 SMARCA4 SMARCA5 SMARCB1 SMARCD1 SMG1 SMO SMOC2 SMUG1 SMURF1 SMURF2 SNAI1 SNAI2 SNAP23 SNAP25 SNAP29 SNCA SNCG SNRPN SNX1 SNX18 SNX2 SNX25
SNX33 SNX5 SNX9 SOCS1 SOCS2 SOCS3 SOCS4 SOCS5 SOCS6 SOCS7 SOD1 SOD2 SOD3 SORBS1 SORBS2 SOS1 SOS2 SOST SOX10 SOX11 SOX17 SOX2 SOX3 SOX4 SOX9
SP1 SP7 SPARC SPDYA SPEN SPHK1 SPHK2 SPICE1 SPNS1 SPNS2 SPNS3 SPP1 SPRED1 SPRTN SPRY1 SPRY2 SPTBN2 SQSTM1 SRC SRD5A1 SRD5A2 SREBF1 SREBF2 SRF SS18
SSH1 SSH2 SST SSTR1 SSTR2 SSTR3 SSTR4 SSTR5 SSX1 SSX2 STAR STAT1 STAT2 STAT3 STAT4 STAT5A STAT5B STAT6 STC1 STC2 STIP1 STK11 STK32A STK32B STK32C
STK38 STK40 STMN1 STRN STS STUB1 STX3 STX6 STXBP5 STXBP5L STXBP6 STYX SUCLG2 SUFU SUGCT SULT2A1 SUMO1 SUMO2 SYNE1 SYNE2 SYNGAP1 SYNJ1 SYNJ2 SYNJ2BP SYP
SYVN1 TAB1 TACSTD2 TAF5 TAF6 TAF6L TAF7 TAF7L TAFAZZIN TAGLN TAMALIN TANC1 TANC2 TBC1D4 TBKBP1 TBL1X TBL1XR1 TBP TBX1 TBX3 TCF21 TCF4 TCF7 TCF7L2 TCP1
TEAD1 TEK TELO2 TERT TFAM TFE3 TFF1 TFG TFRC TG TGFA TGFB1 TGFB2 TGFB3 TGFBI TGFBR1 TGFBR2 TGFBR3 TGM1 TGM5 TH THBS1 THBS2 THEM4 THRA
THRB THY1 TIAM1 TIE1 TIGAR TIMELESS TIMP1 TIMP2 TIMP3 TJP1 TK1 TKTL1 TLR1 TLR10 TLR2 TLR3 TLR4 TLR5 TLR6 TLR7 TLR8 TLR9 TM2D3 TMED2 TMEM171
TMEM47 TMPRSS2 TNF TNFAIP3 TNFRSF10A TNFRSF10B TNFRSF11B TNFRSF13C TNFRSF1A TNFRSF1B TNFRSF4 TNFRSF8 TNFSF10 TNFSF11 TNK2 TNNI2 TNS1 TNS2 TNS3 TOP1 TOP2A TP53 TP53RK TP63 TP73
TPBG TPM1 TPM2 TPMT TPO TPR TPTE TPTE2 TPX2 TRAF1 TRAF2 TRAF3 TRAF4 TRAF6 TRAF7 TRAP1 TRARG1 TRDMT1 TRH TRIB1 TRIB2 TRIB3 TRIM23 TRIM36 TRIM46
TRIM50 TRIM63 TRIM72 TRIM73 TRIM74 TRIP12 TRPS1 TRRAP TSC1 TSC2 TSC22D1 TSC22D2 TSC22D3 TSC22D4 TSHR TSSK1B TSSK2 TSSK3 TSSK4 TSSK6 TTBK2 TTC28 TTN TTR TTYH2
TWIST1 TWIST2 TXN TXNDC9 TXNIP TYMS TYR TYRO3 TYRP1 UAP1 UAP1L1 UBA2 UBASH3B UBC UBE2A UBE2B UBE2C UBE2D1 UBE2D2 UBE2D3 UBE2D4 UBE2E1 UBE2E2 UBE2E3 UBE2G1
UBE2I UBE2J1 UBE2K UBE2L3 UBE2L6 UBE2N UBE2O UBE2Q2 UBE2R2 UBE2S UBE2T UBE2U UBE2W UBE2Z UBE3A UBE3B UBQLN1 UBR2 UBR5 UBTF UCK1 UCK2 UCKL1 UCP1 UCP2
UCP3 UGP2 UIMC1 ULK1 ULK2 UNC119 UNC119B UNC5CL UNG UQCRFS1 UROD USH1C USP10 USP14 USP24 USP28 USP32 USP45 USP47 USP48 USP8 USP9X UVRAG VAPA VARS1
VASN VASP VAV1 VAV2 VAV3 VCAM1 VCAN VCL VDR VEGFA VEGFB VEGFC VEGFD VHL VHLL VIM VLDLR VPREB1 VPS13B VPS35 VTN VWF WAS WASL WDFY2
WDR38 WDR62 WDR64 WDTC1 WEE1 WEE2 WHRN WIF1 WIPI1 WIPI2 WNT1 WNT11 WNT16 WNT2 WNT2B WNT3 WNT3A WNT4 WNT5A WNT5B WNT6 WNT7A WNT7B WNT9A WNT9B
WT1 WWOX WWP1 XBP1 XIAP XPO1 XPO5 XRCC3 XRCC5 XRCC6 YAP1 YBX1 YBX2 YBX3 YIPF1 YTHDF2 YWHAB YWHAE YWHAG YWHAH YWHAQ YWHAZ YY1 ZEB1 ZEB2
ZFAND2B ZFPM2 ZFX ZFYVE1 ZFYVE19 ZGLP1 ZHX2 ZMAT3 ZMPSTE24 ZNF143 ZNF217 ZNF335 ZNF350 ZNF618 ZNF622 ZSCAN1 ZYX

Kinase: IGF1R (insulin like growth factor 1 receptor)
